Organism: Saccharomyces cerevisiae S288C
Source: Gene Ontology annotations
Aspect: biological process
Evidence codes: IBA biological aspect of ancestor; IMP mutant phenotype

Genes annotated directly (2):
- COX2 (cytochrome c oxidase subunit 2): involved in, IBA
- TAZ1 (lysophosphatidylcholine acyltransferase): involved in, IMP (occurs in mitochondrion) PMID:15304507

Further genes annotated to more specific terms (38):
BI2 BI3 BI4 COB COR1 COX1 COX12 COX13 COX3 COX4 COX5A COX5B COX6 COX7 COX8 COX9 CYC1 CYC7 CYT1 MTC3 NDI1 PSD1 QCR10 QCR2 QCR6
QCR7 QCR8 QCR9 RIP1 SDH1 SDH2 SDH3 SDH4 SDH5 SDH9 SHH3 SHH4 YFH1

GO term: ATP synthesis coupled electron transport
The transfer of electrons through a series of electron donors and acceptors, generating energy that is ultimately used for synthesis of ATP.
Identifier: GO:0042773
Parent terms: is a respiratory electron transport chain; part of oxidative phosphorylation
Child terms with annotated genes: mitochondrial ATP synthesis coupled electron transport (39)
